Organism: Homo sapiens
Source: miEAA, miRPathDB Reactome mature

microRNAs (18):
hsa-miR-106a-5p, hsa-miR-130a-3p, hsa-miR-145-5p, hsa-miR-148a-3p, hsa-miR-17-5p, hsa-miR-182-5p, hsa-miR-18a-5p, hsa-miR-199a-5p, hsa-miR-20a-5p, hsa-miR-221-3p, hsa-miR-222-3p, hsa-miR-301a-3p, hsa-miR-301b-3p, hsa-miR-31-5p, hsa-miR-4275, hsa-miR-4295, hsa-miR-590-5p, hsa-miR-93-5p

microRNA set: RUNX3 regulates BCL2L11 (BIM) transcription
